Therapeutic Target Database, clinical trial target

Drugs by highest clinical status
Phase 1: UPB-101

Function: Receptor for thymic stromal lymphopoietin (TSLP). Forms a functional complex with TSLP and IL7R which is capable of stimulating cell proliferation through activation of STAT3 and STAT5. Also activates JAK2. Implicated in the development of the hematopoietic system.
Class: Cytokine receptor
Synonyms: Thymic stromal lymphopoietin protein receptor; TSLP receptor; ILXR; Cytokine receptorlike factor 2; Cytokine receptorlike 2; CRLF2
Gene: CRLF2
Target: Thymic stromal lymphoprotein receptor (CRLF2)
